regulation of synaptic vesicle priming
Bos taurus, Gene Ontology annotations

Any process that modulates the frequency, rate or extent of synaptic vesicle priming. Synaptic vesicle priming is the formation of SNARE-containing complexes, bringing synaptic vesicle membrane and plasma membranes into close proximity and thereby facilitating membrane fusion.

Identifier: GO:0010807
Parent terms: is a regulation of protein-containing complex assembly
Regulates: regulates synaptic vesicle priming
Aspect: biological process
Evidence codes: IBA biological aspect of ancestor; IEA electronic annotation

Genes annotated directly (5):
- SYP (synaptophysin): involved in, IEA
- OSBPL2 (oxysterol binding protein like 2): involved in, IEA
- SYNGR3 (synaptogyrin 3): involved in, IEA
- NAPA (NSF attachment protein alpha): involved in, IBA
- NAPB (NSF attachment protein beta): involved in, IEA; IBA
